Organism: Homo sapiens
Source: GenCC gene-disease validity submissions

Genes (1):
- CAV3 (caveolin 3): moderate (autosomal dominant, Ambry Genetics); limited (autosomal dominant, Labcorp Genetics (formerly Invitae)) PMID:17060380 PMID:19862833

Disease: long QT syndrome 9
Identifier: MONDO:0012736
